Organism: Nakaseomyces glabratus CBS 138
Source: Gene Ontology annotations
Aspect: molecular function
Evidence codes: IEA electronic annotation

Genes annotated directly (1):
- CAGL0K10274g: enables, IEA

GO term: 3-demethoxyubiquinol 3-hydroxylase activity
Catalysis of the reaction: a 6-methoxy-3-methyl-2-all-trans-polyprenyl-1,4-benzoquinol + donor-H2 + O2 = acceptor + a 3-demethylubiquinol + H2O.
Identifier: GO:0008682
Parent terms: is a monooxygenase activity; is a oxidoreductase activity, acting on paired donors, with incorporation or reduction of molecular oxygen
